# mitotic G1 DNA damage checkpoint signaling

Organism: Schizosaccharomyces pombe
Source: Gene Ontology annotations
Aspect: biological process
Evidence codes: IMP mutant phenotype

A signal transduction process that contributes to a mitotic cell cycle G1/S transition DNA damage checkpoint.

Genes annotated directly (2):
- gcn1 (translation initiation regulator Gcn1): involved in, IMP PMID:28771613
- gcn2 (eIF2 alpha kinase Gcn2): involved in, IMP PMID:19033384; IMP PMID:28771613

Identifier: GO:0031571
Synonyms: intracellular signal transduction involved in G1 DNA damage checkpoint; intracellular signal transduction involved in G1/S DNA damage checkpoint; intracellular signal transduction pathway involved in G1 DNA damage checkpoint; intracellular signal transduction pathway involved in G1/S DNA damage checkpoint; intracellular signaling cascade involved in G1 DNA damage checkpoint; intracellular signaling cascade involved in G1/S DNA damage checkpoint
Parent terms: is a mitotic DNA damage checkpoint signaling; is a mitotic G1/S transition checkpoint signaling
